# T follicular helper(Tfh) cell, Lymph node, Nodal B-cell lymphoma

Organism: Homo sapiens
Source: CellMarker 2.0
Tissue: Lymph node
Condition: Nodal B-cell lymphoma

Marker genes (4):
- CD4 (CD4 molecule): experiment (PMID 32541878)
- CD3: experiment (PMID 32541878)
- PDCD1 (programmed cell death 1): reported as PD1; experiment (PMID 32541878)
- ICOS (inducible T cell costimulator): experiment (PMID 32541878)

Cell Ontology: CL:0002038
Papers: Dissecting intratumour heterogeneity of nodal B-cell lymphomas at the transcriptional, genetic and drug-response levels. Nature cell biology 2020 (PMID 32541878)
